Disease: pulmonary alveolar proteinosis
Species: Mus musculus
Database: Alliance of Genome Resources disease annotations
Description: A lung disease that is characterized by abnormal accumulation of surfactant occurs within the alveoli, interfering with gas exchange.
Identifier: DOID:12120
Synonyms: Pulmonary Alveolar Proteinoses
Parent terms: is a lung disease
Evidence codes: IEA electronic annotation; TAS traceable author statement

Associated genes (18):
- Abca3 (ATP-binding cassette, sub-family A member 3): implicated, TAS (Abca3<tm1Frm>) PMID:17142808; TAS (Abca3<tm1Nina>) PMID:17267394; TAS (Abca3<tm1Holz>) PMID:17577581 | implicated via orthology, IEA based on ABCA3 (Hsa)
- Ccl4 (C-C motif chemokine ligand 4): marker via orthology, IEA based on CCL4 (Hsa)
- Csf2 (colony stimulating factor 2 (granulocyte-macrophage)): implicated, TAS (Csf2<tm1Mlg>) PMID:8171324; TAS (Csf2<tm1Ard>) PMID:8202532 | implicated via orthology, IEA based on CSF2 (Hsa)
- Csf2ra (colony stimulating factor 2 receptor, alpha, low-affinity (granulocyte-macrophage)): implicated, TAS (Csf2ra<em1Szut>) PMID:35043685 | implicated via orthology, IEA based on CSF2RA (Hsa)
- Csf2rb (colony stimulating factor 2 receptor, beta, low-affinity (granulocyte-macrophage)): implicated, TAS (Csf2rb<tm1Mur>) PMID:7697542; TAS (Csf2rb<tm1Mur>) PMID:8839836 | implicated via orthology, IEA based on CSF2RB (Hsa)
- Csf2rb2 (colony stimulating factor 2 receptor, beta 2, low-affinity (granulocyte-macrophage)): implicated via orthology, IEA based on CSF2RB (Hsa)
- Defb1 (defensin beta 1): marker via orthology, IEA based on DEFB1 (Hsa)
- Defb3 (defensin beta 3): marker via orthology, IEA based on DEFB4A (Hsa)
- Defb4 (defensin beta 4): marker via orthology, IEA based on DEFB4A (Hsa)
- Defb5 (defensin beta 5): marker via orthology, IEA based on DEFB4A (Hsa)
- Defb6 (defensin beta 6): marker via orthology, IEA based on DEFB4A (Hsa)
- Defb7 (defensin beta 7): marker via orthology, IEA based on DEFB4A (Hsa)
- Defb8 (defensin beta 8): marker via orthology, IEA based on DEFB4A (Hsa)
- Mars1 (methionine-tRNA synthetase 1): implicated via orthology, IEA based on MES1 (Sce)
- Sftpa1 (surfactant associated protein A1): marker via orthology, IEA based on SFTPA1 (Hsa)
- Sftpb (surfactant associated protein B): implicated via orthology, IEA based on SFTPB (Hsa) | marker via orthology, IEA based on SFTPB (Hsa)
- Sftpc (surfactant associated protein C): implicated via orthology, IEA based on SFTPC (Hsa)
- Sftpd (surfactant associated protein D): marker via orthology, IEA based on SFTPD (Hsa)
